Organism: Homo sapiens
Source: Harmonizome dataset Phosphosite Textmining Biological Term Annotations
Set type: biological term
Association: protein-biological term associations by occurrence of biological term in abstracts of publications describing phosphosite on protein
Measurement: association by text-mining

Genes (202):
CCND3, EGFR, PRKAA1, PTK2B, DLGAP1, DEPTOR, MDM2, XBP1, COPS6, IGF1R, KRT18, CREB1, PDX1, BCAR1, RGS19, NPM1, MCL1, PIP5K1C, CDKN1A, ITGB4, VIM, EIF2S1, EEF2, TYMS, SNAI2,
KARS1, RAP1GAP, GRK2, BBC3, SNCA, MAPK9, JUNB, MAPK14, ATP7B, SLC10A2, PAG1, ESR2, MYC, SLC6A4, TRIP6, CCNE1, PGR, HNRNPC, MIP, CDKN1C, RPL13A, NFE2, EZR, TP53, BCL3,
MYCN, CFL1, PLCG1, CHEK2, PTK2, XIAP, PPARG, XRCC4, NCOA3, SMAD3, HNRNPD, PRKCZ, MXD1, PPP1R12A, CD4, MYOD1, MYB, CBLC, SKAP2, PRKD1, MAPK8, ARHGEF2, H2AX, NR1H2, NEDD4L,
FBXW7, CORO1A, DCP1A, GJA8, CTNND1, BAD, SYNJ1, KCND2, DAB1, DZIP1, ROCK2, FOS, RARG, GRIA1, CDC25B, RRM2B, SMAD2, UNG, JUN, LYN, IRF7, MTOR, RELA, BCL2L11, ZFP36,
AKT1, LASP1, GSK3B, ESR1, GSK3A, KIR3DL1, STAT3, MEX3B, KCNB1, SRC, CREBBP, ODC1, IRF3, IFNAR1, PMAIP1, MAFA, MAGEA11, GJA1, PRLR, GJB3, MAPK1, PRKCA, NEFL, MERTK, TAL1,
VCL, DAB2, SRSF5, CCNE2, CTNNB1, CYCS, ELF4, NES, PDGFRB, CRK, MYL12B, GFAP, KHSRP, TLN1, CDC25A, TRHR, EIF4EBP1, CDK2, CKAP2, PTPN12, SUFU, PINX1, PXN, CDKN1B, FXYD1,
RGS13, PDPK1, NFKBIA, LIPE, ERBB2, MYOM1, TOB2, MET, CAV1, NKX3-1, LIFR, BDKRB2, FOXO3, UIMC1, DNM2, SIRT1, DLG4, NOS3, LIMA1, RPS6KB1, MAPK3, PECAM1, SMAD1, MDM4, CORO1B,
ACACA, RET, APP, TOB1, FRS2, CTTN, ELAVL1, AR, NOTCH1, CCND1, PTEN, CYP3A4, FOSL1, PLCB3, DYNC1I2, CORO1C, RBL2, SYN1, TH, PIP4K2A, ITCH, CDKN2A, PPP1R1B, OGG1, JAK2,
PRKN, SSH1

Gene set: turnover
